Organism: Homo sapiens
Source: Enrichr library lncHUB lncRNA Co-Expression
Set type: genes whose expression correlates most with the named gene across public RNA-seq samples
Resource: https://amp.pharm.mssm.edu/lnchub/

Genes (100):
ST8SIA3, DNAJC27, BLOC1S6, SLC30A9, DNAJB14, PLEKHM3, EID1, WDR17, SYT1, USP47, SLC25A46, KIF3A, ARHGEF9, PRKAR1A, WDR7, PPM1A, CDS2, MICU3, CLASP2, RAB39B, TRIM23, FBXW11, DCTN4, HSPA13, ZNF25,
DPP8, ATL1, TSPYL4, RNF11, ITFG1, MBLAC2, NKIRAS1, TOGARAM1, PPP3CB, TOR1AIP1, BTBD8, DNAJC6, MAGEE1, GPRASP1, VAMP2, HDHD2, SCRN3, GPRASP2, NAPB, SERINC1, SCAPER, CHIC1, SYNJ1, FBXL17, NECAP1,
DLG2, CPEB3, LANCL1, CPEB4, FAM171B, OTP, HCFC2, AMIGO1, SARAF, CALM1, BLTP3B, NBEA, KIFAP3, IDS, NAP1L5, IGIP, CNKSR2, KIFBP, SNAP91, MOAP1, APH1B, SCAMP1, LOC102723451, PJA2, MATR3,
C21orf140, PAFAH1B1, MYT1L, KIDINS220, NAP1L2, MAPRE2, LMBRD2, NDFIP1, SOS2, KLHDC1, NOL4, AKAP11, SGTB, GNPDA2, ZNF510, TSPYL1, NSF, PRKCE, NEK1, DNAJC24, UBR3, SVOP, TTBK2, KIF5C, ARPP19

Gene set: WDR7-OT1
